# PMC4114568 F4

Organism: Homo sapiens
Source: Enrichr library PFOCR Pathways 2023
Set type: genes read from a pathway figure of a published paper
Resource: https://pfocr.wikipathways.org/

Genes (13):
- PHACTR4 (phosphatase and actin regulator 4)
- CXCR4 (C-X-C motif chemokine receptor 4)
- RIC8A (RIC8 guanine nucleotide exchange factor A)
- CDC42 (cell division cycle 42)
- RAC1 (Rac family small GTPase 1)
- PAK1 (p21 (RAC1) activated kinase 1)
- RET (ret proto-oncogene)
- PTK7 (protein tyrosine kinase 7 (inactive))
- GDNF (glial cell derived neurotrophic factor)
- RHOU (ras homolog family member U)
- TRIO (trio Rho guanine nucleotide exchange factor)
- EDNRB (endothelin receptor type B)
- WNT11 (Wnt family member 11)

Study: PMC4114568
